Organism: Homo sapiens
Source: Rat Genome Database disease ontology annotations
Evidence codes: IEP expression pattern

Genes annotated directly (1):
- CCL26 (C-C motif chemokine ligand 26): IEP PMID:22206772

Disease: Eosinophilic Pustular Folliculitis
Identifier: DOID:9003778
Synonyms: Ofuji's disease; Ofuji disease
Parent terms: is a vesiculobullous skin disease; is a folliculitis; is a Eosinophilia
